GO term: low-density lipoprotein particle clearance
Species: Macaca mulatta
Database: Gene Ontology annotations
Description: The process in which a low-density lipoprotein particle is removed from the blood via receptor-mediated endocytosis and its constituent parts degraded.
Identifier: GO:0034383
Synonyms: LDL clearance
Parent terms: is a plasma lipoprotein particle clearance
Aspect: biological process
Evidence codes: IBA biological aspect of ancestor; IEA electronic annotation; ISS sequence or structural similarity

Genes annotated directly (3):
- ADIPOQ (adiponectin, C1Q and collagen domain containing): involved in, IEA; ISS
- CD36 (CD36 molecule): involved in, IBA; IEA
- LDLRAP1 (low density lipoprotein receptor adaptor protein 1): involved in, IBA; IEA

Genes annotated directly: involved in, IEA (5):
- APOB (apolipoprotein B)
- DGAT2 (diacylglycerol O-acyltransferase 2)
- EHD1 (EH domain containing 1)
- LDLR (low density lipoprotein receptor)
- SCARB1 (scavenger receptor class B member 1)
